compound 5i [PMID: 36542759]
Homo sapiens, Probes & Drugs

Targets (11):
- MAP4K5 (mitogen-activated protein kinase kinase kinase kinase 5): biochemical pActivity 7.66
- IRAK4 (interleukin 1 receptor associated kinase 4): biochemical pActivity 7.19
- TYRO3 (TYRO3 protein tyrosine kinase): biochemical pActivity 7.42
- CYP3A4 (cytochrome P450 family 3 subfamily A member 4): biochemical pActivity 4.46
- NTRK1 (neurotrophic receptor tyrosine kinase 1): biochemical pActivity 7.72
- MAP4K2 (mitogen-activated protein kinase kinase kinase kinase 2): biochemical pActivity 6.93
- MAP4K1 (mitogen-activated protein kinase kinase kinase kinase 1): inhibitor; biochemical pActivity 9.1; cellular pActivity 6.22
- MERTK (MER proto-oncogene, tyrosine kinase): biochemical pActivity 8.0
- TAOK1 (TAO kinase 1): biochemical pActivity 7.7
- CLK2 (CDC like kinase 2): biochemical pActivity 7.33
- MAP4K3 (mitogen-activated protein kinase kinase kinase kinase 3): inhibitor; biochemical pActivity 7.09
